developmental and epileptic encephalopathy 64
Homo sapiens, Rat Genome Database disease ontology annotations

A developmental and epileptic encephalopathy characterized by infantile onset of seizures, severe intellectual disabilities, impaired motor functions, movement disorders, and postnatal microcephaly that has material basis in heterozygous mutation in the RHOBTB2 gene on chromosome 8p21.

Identifier: DOID:0070375
Synonyms: DEE64; early infantile epileptic encephalopathy 64; EIEE64; RHOBTB2-RELATED CONDITION
Parent terms: is a early infantile epileptic encephalopathy; is a autosomal dominant disease; is a developmental and epileptic encephalopathy
Evidence codes: IAGP association of genotype and phenotype

Genes annotated directly (2):
- RHOBTB2 (Rho related BTB domain containing 2): IAGP from ClinVar; IAGP from OMIM; IAGP from ClinVar PMID:18298893; 3 more
- SCN8A (sodium voltage-gated channel alpha subunit 8): IAGP from ClinVar PMID:25741868
